# kynureninase activity

Organism: Xenopus tropicalis
Source: Gene Ontology annotations
Aspect: molecular function
Evidence codes: IBA biological aspect of ancestor; IEA electronic annotation

Catalysis of the reaction: L-kynurenine + H2O = anthranilate + L-alanine + H+. Also acts on 3'-hydroxykynurenine and some other (3-arylcarbonyl)- alanines.

Genes annotated directly (1):
- kynu (kynureninase): enables, IEA; IBA

Identifier: GO:0030429
Parent terms: is a hydrolase activity, acting on carbon-carbon bonds, in ketonic substances
